Dendritic cell, Intestine, Colorectal Cancer
Homo sapiens, CellMarker 2.0

Cell Ontology: CL:0000451
Papers: Immunogenomics of Colorectal Cancer Response to Checkpoint Blockade: Analysis of the KEYNOTE 177 Trial and Validation Cohorts. Gastroenterology 2021 (PMID 34197832)
Tissue: Intestine
Condition: Colorectal Cancer

Marker genes (3):
- ITGAE (integrin subunit alpha E): reported as CD103; experiment (PMID 34197832)
- ITGAM (integrin subunit alpha M): experiment (PMID 34197832)
- ITGAX (integrin subunit alpha X): experiment (PMID 34197832)
